# increased circulating fructosamine level

Organism: Mus musculus
Source: Mouse Genome Informatics, Mammalian Phenotype annotations of single-gene genotypes

increase in the concentration in the blood of total non enzymatic glycated proteins in the blood

Genes whose perturbation gives this phenotype (31):
- Sirt4 (sirtuin 4): Sirt4<tm1b(EUCOMM)Hmgu>/Sirt4<tm1b(EUCOMM)Hmgu>
- Akap9 (A kinase anchor protein 9): Akap9<tm1a(KOMP)Wtsi>/Akap9<+>
- Nubp2 (nucleotide binding protein 2): Nubp2<tm1b(EUCOMM)Hmgu>/Nubp2<+>
- Fam53b (family with sequence similarity 53, member B): Fam53b<tm1b(EUCOMM)Hmgu>/Fam53b<tm1b(EUCOMM)Hmgu>
- Cyb561 (cytochrome b-561): Cyb561<tm1a(EUCOMM)Wtsi>/Cyb561<tm1a(EUCOMM)Wtsi>
- Myt1l (myelin transcription factor 1-like): Myt1l<tm1a(EUCOMM)Wtsi>/Myt1l<tm1a(EUCOMM)Wtsi>
- Lepr (leptin receptor): Lepr<tm1b(EUCOMM)Wtsi>/Lepr<tm1b(EUCOMM)Wtsi>
- Gsdme (gasdermin E): Gsdme<tm1b(KOMP)Wtsi>/Gsdme<tm1b(KOMP)Wtsi>
- Gosr2 (golgi SNAP receptor complex member 2): Gosr2<tm1b(EUCOMM)Hmgu>/Gosr2<+>
- Bbs5 (Bardet-Biedl syndrome 5): Bbs5<tm1b(EUCOMM)Wtsi>/Bbs5<tm1b(EUCOMM)Wtsi>
- Irak1 (interleukin-1 receptor-associated kinase 1): Irak1<tm1b(EUCOMM)Hmgu>/Y
- Plekhg1 (pleckstrin homology and RhoGEF domain containing G1): Plekhg1<tm1a(EUCOMM)Wtsi>/Plekhg1<tm1a(EUCOMM)Wtsi>
- Glra2 (glycine receptor, alpha 2 subunit): Glra2<tm1b(KOMP)Wtsi>/Y
- Plac9 (placenta specific 9): Plac9<tm1b(EUCOMM)Hmgu>/Plac9<tm1b(EUCOMM)Hmgu>
- Pkd2l2 (polycystic kidney disease 2-like 2): Pkd2l2<tm1b(EUCOMM)Wtsi>/Pkd2l2<tm1b(EUCOMM)Wtsi>
- Afmid (arylformamidase): Afmid<tm1b(EUCOMM)Wtsi>/Afmid<tm1b(EUCOMM)Wtsi> PMID:26432886
- F2 (coagulation factor II): F2<tm1b(EUCOMM)Hmgu>/F2<+>
- Lbp (lipopolysaccharide binding protein): Lbp<tm1b(EUCOMM)Hmgu>/Lbp<tm1b(EUCOMM)Hmgu>
- Cib2 (calcium and integrin binding family member 2): Cib2<tm1b(EUCOMM)Wtsi>/Cib2<tm1b(EUCOMM)Wtsi>
- Duoxa2 (dual oxidase maturation factor 2): Duoxa2<tm1b(KOMP)Wtsi>/Duoxa2<tm1b(KOMP)Wtsi>
- Gck (glucokinase): Gck<em1(IMPC)H>/Gck<+>
- Abcb11 (ATP-binding cassette, sub-family B member 11): Abcb11<tm1b(EUCOMM)Hmgu>/Abcb11<+>
- Bhlhe40 (basic helix-loop-helix family, member e40): Bhlhe40<tm1b(KOMP)Wtsi>/Bhlhe40<tm1b(KOMP)Wtsi>
- Arrdc5 (arrestin domain containing 5): Arrdc5<tm1b(EUCOMM)Wtsi>/Arrdc5<tm1b(EUCOMM)Wtsi>
- Slc24a4 (solute carrier family 24 (sodium/potassium/calcium exchanger), member 4): Slc24a4<tm1b(KOMP)Wtsi>/Slc24a4<+>
- Dnajc17 (DnaJ heat shock protein family (Hsp40) member C17): Dnajc17<tm1b(EUCOMM)Hmgu>/Dnajc17<+>
- Scnn1b (sodium channel, nonvoltage-gated 1 beta): Scnn1b<tm1b(EUCOMM)Hmgu>/Scnn1b<+>
- Ferry3 (FERRY endosomal RAB5 effector complex subunit 3): D6Wsu163e<tm1b(EUCOMM)Wtsi>/D6Wsu163e<tm1b(EUCOMM)Wtsi>
- Pex3 (peroxisomal biogenesis factor 3): Pex3<tm1a(EUCOMM)Wtsi>/Pex3<tm1a(EUCOMM)Wtsi>
- Rab5c (RAB5C, member RAS oncogene family): Rab5c<tm1a(EUCOMM)Wtsi>/Rab5c<+>
- Sbno1 (strawberry notch 1): Sbno1<tm1b(EUCOMM)Hmgu>/Sbno1<+>

Identifier: MP:0010087
Synonyms: increased circulating glycated serum protein level; increased circulating GSP level
Parent terms: is a abnormal circulating fructosamine level
